Therapeutic Target Database, successful target

Drugs by highest clinical status
Approved: Tbo-Filgrastim (modulator); Pegfilgrastim (binder)
Phase 3: Peg-G-CSF (stimulator)
Phase 2: SBC-014 (modulator); AX-200 (modulator); MAXY-G34 (agonist); BLZ-945 (inhibitor)
Phase 1: MK-6302 (modulator); PLX-5622 (inhibitor); AMG 820 (inhibitor); PLX7486 (inhibitor)
Terminated: ZD-6003 (modulator)
Investigative: N-(2-morpholinophenyl)-5-nitrofuran-2-carboxamide (inhibitor); CSL-324; ZP-G-CSF (stimulator); AZD-7507 (inhibitor); G-CSF (stimulator); TG-3003; AC-710 (inhibitor)

Function: Plays a crucial role in the proliferation, differientation and survival of cells along the neutrophilic lineage. In addition it may function in some adhesion or recognition events at the cell surface. Receptor for granulocyte colony-stimulating factor (CSF3), essential for granulocytic maturation.
Class: Cytokine receptor
Synonyms: c-fms; GCSFR; GCSF receptor; G-CSF receptor; Fms proto-oncogene; CD114
Gene: CSF3R
Target: Granulocyte colony-stimulating factor receptor (G-CSF-R)
